# resistance to chemicals: increased (DL-ethionine)

Organism: Saccharomyces cerevisiae S288C
Source: Saccharomyces Genome Database phenotype annotations

Genes whose perturbation gives this phenotype (4):
- ERC1 (Erc1p): overexpression, classical genetics, the ERC1 allele that was overexpressed contains a 1-nt deletion relative to the S288C ERC1 coding se
- MET13 (methylenetetrahydrofolate reductase (NAD(P)H) MET13): activation, heterozygous diploid, increased resistance to ethionine PMID:39496525
- SHR3 (Shr3p): null, classical genetics PMID:9409822; unspecified, classical genetics PMID:5541525
- LST8 (TOR complex subunit LST8): unspecified, classical genetics PMID:9409822

Parent terms: is a resistance to chemicals: increased
